hypodermal muscle cell of mesothorax
Drosophila melanogaster, Alliance of Genome Resources curated wild-type expression

Any muscle cell (FBbt:00005074) that is part of some hypodermal muscle of mesothorax (FBbt:00058351).

Identifier: FBbt:00000520
Parent terms: is a embryonic/larval hypodermal muscle cell; part of hypodermal muscle of mesothorax
Child terms with annotated genes: mesothoracic dorsal acute muscle cell (2); mesothoracic oblique muscle cell (4); mesothoracic lateral transverse muscle cell (3); mesothoracic longitudinal muscle cell (5)

Genes expressed here (1):
- Act57B (Actin 57B): (adult stage, RNA in situ) PMID:21237266

Further genes annotated to more specific terms (8):
- ap (apterous)
- kn (knot)
- Ptx1 (Ptx1)
- lms (lateral muscles scarcer)
- nau (nautilus)
- eve (even skipped)
- vg (vestigial)
- Kr (Kruppel)
